unsaturated fatty acid biosynthetic process (GO:0006636)
Caenorhabditis elegans, WormEnrichr library GO Biological Process GeneRIF

Set type: genes linked to the term through PubMed papers that mention both

Genes (10):
cytb-5.1, mdt-15, npr-19, scp-1, daf-16, nape-1, cytb-5.2, hpo-19, npr-32, fat-1
